# Polycystic Ovary Syndrome

Organism: Homo sapiens
Source: DisGeNET, all sources
Class: Disease or Syndrome

Score 0.3 or more (146):
- CYP19A1 (cytochrome P450 family 19 subfamily A member 1)
- AKR1C3 (aldo-keto reductase family 1 member C3)
- STAR (steroidogenic acute regulatory protein)
- BCL2 (BCL2 apoptosis regulator)
- HSD3B1 (hydroxy-delta-5-steroid dehydrogenase, 3 beta- and steroid delta-isomerase 1)
- FSHR (follicle stimulating hormone receptor)
- LMNA (lamin A/C)
- GNAS (GNAS complex locus)
- GDF9 (growth differentiation factor 9)
- INS (insulin)
- LEP (leptin)
- BMP15 (bone morphogenetic protein 15)
- HSD3B2 (hydroxy-delta-5-steroid dehydrogenase, 3 beta- and steroid delta-isomerase 2)
- LHB (luteinizing hormone subunit beta)
- LIF (LIF interleukin 6 family cytokine)
- RBP4 (retinol binding protein 4)
- AZGP1 (alpha-2-glycoprotein 1, zinc-binding)
- MMP2 (matrix metallopeptidase 2)
- MTNR1B (melatonin receptor 1B)
- SRD5A1 (steroid 5 alpha-reductase 1)
- AKT2 (AKT serine/threonine kinase 2)
- AKR1C1 (aldo-keto reductase family 1 member C1)
- GAB1 (GRB2 associated binding protein 1)
- CGB5 (chorionic gonadotropin subunit beta 5)
- MALAT1 (metastasis associated lung adenocarcinoma transcript 1)
- BAX (BCL2 associated X, apoptosis regulator)
- CCNB1 (cyclin B1)
- CLDN4 (claudin 4)
- DMD (dystrophin)
- TFRC (transferrin receptor)
- ERRFI1 (ERBB receptor feedback inhibitor 1)
- PNPLA2 (patatin like domain 2, triacylglycerol lipase)
- MANEA (mannosidase endo-alpha)
- ADARB1 (adenosine deaminase RNA specific B1)
- ATF1 (activating transcription factor 1)
- CAMK2D (calcium/calmodulin dependent protein kinase II delta)
- RUNX3 (RUNX family transcription factor 3)
- CDC6 (cell division cycle 6)
- CDH15 (cadherin 15)
- CKS2 (CDC28 protein kinase regulatory subunit 2)
- AKR1C2 (aldo-keto reductase family 1 member C2)
- DLG4 (discs large MAGUK scaffold protein 4)
- ELAVL3 (ELAV like RNA binding protein 3)
- FLT4 (fms related receptor tyrosine kinase 4)
- FUT7 (fucosyltransferase 7)
- GP1BB (glycoprotein Ib platelet subunit beta)
- HELLS (helicase, lymphoid specific)
- NRG1 (neuregulin 1)
- HMMR (hyaluronan mediated motility receptor)
- IGHG1 (immunoglobulin heavy constant gamma 1 (G1m marker))
- KRT3 (keratin 3)
- LIFR (LIF receptor subunit alpha)
- LTK (leukocyte receptor tyrosine kinase)
- MAD2L1 (mitotic arrest deficient 2 like 1)
- MYBL1 (MYB proto-oncogene like 1)
- TONSL (tonsoku like, DNA repair protein)
- PDE3B (phosphodiesterase 3B)
- PTAFR (platelet activating factor receptor)
- PTGER3 (prostaglandin E receptor 3)
- RAB2A (RAB2A, member RAS oncogene family)
- RP2 (RP2 activator of ARL3 GTPase)
- RPL37A (ribosomal protein L37a)
- RRM2 (ribonucleotide reductase regulatory subunit M2)
- S100P (S100 calcium binding protein P)
- SCNN1A (sodium channel epithelial 1 subunit alpha)
- SCT (secretin)
- SFTPC (surfactant protein C)
- SOX15 (SRY-box transcription factor 15)
- TBX1 (T-box transcription factor 1)
- TCF15 (transcription factor 15)
- TMF1 (TATA element modulatory factor 1)
- TOP2A (DNA topoisomerase II alpha)
- TTK (TTK protein kinase)
- UBE2H (ubiquitin conjugating enzyme E2 H)
- ZNF205 (zinc finger protein 205)
- TEAD2 (TEA domain transcription factor 2)
- PDLIM4 (PDZ and LIM domain 4)
- FGF18 (fibroblast growth factor 18)
- CCNE2 (cyclin E2)
- HACD1 (3-hydroxyacyl-CoA dehydratase 1)
- ZMYM5 (zinc finger MYM-type containing 5)
- ABCB6 (ATP binding cassette subfamily B member 6 (LAN blood group))
- TAB1 (TGF-beta activated kinase 1 (MAP3K7) binding protein 1)
- SRSF10 (serine and arginine rich splicing factor 10)
- ADAMTS7 (ADAM metallopeptidase with thrombospondin type 1 motif 7)
- MAPRE3 (microtubule associated protein RP/EB family member 3)
- TNRC6B (trinucleotide repeat containing adaptor 6B)
- MAPK8IP3 (mitogen-activated protein kinase 8 interacting protein 3)
- LSM5 (LSM5 homolog, U6 small nuclear RNA and mRNA degradation associated)
- TMEFF2 (transmembrane protein with EGF like and two follistatin like domains 2)
- PRKD2 (protein kinase D2)
- RACGAP1 (Rac GTPase activating protein 1)
- NOP53 (NOP53 ribosome biogenesis factor)
- TNPO2 (transportin 2)
- FOXP3 (forkhead box P3)
- ISYNA1 (inositol-3-phosphate synthase 1)
- BCL11A (BCL11 transcription factor A)
- ANLN (anillin, actin binding protein)
- LPCAT2 (lysophosphatidylcholine acyltransferase 2)
- CEP55 (centrosomal protein 55)
- TRPV6 (transient receptor potential cation channel subfamily V member 6)
- IQCC (IQ motif containing C)
- CMTR2 (cap methyltransferase 2)
- PBK (PDZ binding kinase)
- EMSY (EMSY transcriptional repressor, BRCA2 interacting)
- PLEKHG5 (pleckstrin homology and RhoGEF domain containing G5)
- REXO1 (RNA exonuclease 1 homolog)
- ARHGAP23 (Rho GTPase activating protein 23)
- SPTBN4 (spectrin beta, non-erythrocytic 4)
- DDX54 (DEAD-box helicase 54)
- SAP30L (SAP30 like)
- MORN1 (MORN repeat containing 1)
- BBOF1 (basal body orientation factor 1)
- ZNF430 (zinc finger protein 430)
- HOOK3 (hook microtubule tethering protein 3)
- THAP3 (THAP domain containing 3)
- CARMIL3 (capping protein regulator and myosin 1 linker 3)
- RASL10B (RAS like family 10 member B)
- FBXO44 (F-box protein 44)
- LARP4 (La ribonucleoprotein 4)
- RHPN1 (rhophilin Rho GTPase binding protein 1)
- CNTROB (centrobin, centriole duplication and spindle assembly protein)
- JSRP1 (junctional sarcoplasmic reticulum protein 1)
- DCBLD2 (discoidin, CUB and LCCL domain containing 2)
- KICS2 (KICSTOR subunit 2)
- IL34 (interleukin 34)
- MGAT5B (alpha-1,6-mannosylglycoprotein 6-beta-N-acetylglucosaminyltransferase B)
- DACT3 (dishevelled binding antagonist of beta catenin 3)
- LRATD1 (LRAT domain containing 1)
- LINC00475 (long independently transcribed non-coding RNA 475)
- TTLL9 (tubulin tyrosine ligase like 9)
- PWWP2B (PWWP domain containing 2B)
- PTCRA (pre T cell antigen receptor alpha)
- TMEM151A (transmembrane protein 151A)
- NPB (neuropeptide B)
- ARHGAP30 (Rho GTPase activating protein 30)
- ASPM (assembly factor for spindle microtubules)
- S100A7A (S100 calcium binding protein A7A)
- ADGRD2 (adhesion G protein-coupled receptor D2)
- NMNAT3 (nicotinamide nucleotide adenylyltransferase 3)
- ZSWIM9 (zinc finger SWIM-type containing 9)
- SPATA21 (spermatogenesis associated 21)
- BLOC1S3 (biogenesis of lysosomal organelles complex 1 subunit 3)
- CIMAP1B (ciliary microtubule associated protein 1B)
- TMEM151B (transmembrane protein 151B)
- DUX4L5 (double homeobox 4 like 5 (pseudogene))

Score 0.1 to 0.3 (116):
PGR, RARRES2, HSD17B7, NR3C1, ADRB2, CD36, ADRB3, TH, TNFSF10, NCOR1, ADRA1D, ADRA1B, ADRA1A, ATP5F1B, INSR, LHCGR, NGFR, PPARG, SLPI, DENND1A, THADA, YAP1, PTEN, ATM, HNF1A,
AOPEP, ERBB4, LIPE, HMGA2, CAV1, VCAN, ERBB3, FOS, PLIN1, SETD2, CBX2, NR0B1, AMH, AR, CDK2, CRP, CYP2B6, CYP11A1, CYP17A1, ACE, DMRT1, ELN, ESR1, FLT1, NR5A1,
GABRB1, GCG, GTF2I, IGF1, IL1A, IL1B, IL6, IRS1, LIMK1, MAP3K1, MMP14, MSX1, MTHFR, SERPINE1, POMC, PON1, POR, PRL, RFC2, BRD2, SHBG, PMEL, SLC2A4, SOX3, SOX5,
SOX9, SRY, SULT2A1, TCF7L2, TGFB2, TNF, VDR, VEGFA, CLIP2, WT1, ZBTB16, ALMS1, IRS2, BAZ1B, ADIPOQ, GTF2IRD1, FST, AGPAT2, CORIN, CAPN10, IKZF3, MAPRE1, CRB1, BSCL2, TBL2,
DHH, CCDC91, RETN, CIDEC, FTO, FBN3, LMNB2, TICRR, ANTXR2, STOX1, CAVIN1, STON1-GTF2A1L, KIF7, CARINH, VCAN-AS1, LINC02055

Score below 0.1, mostly text-mined (726):
AMHR2 DPP4 KISS1 ANGPTL8 CYP21A2 GLP1R HSD11B1 IGF2 LEPR TGFB1 ESR2 FSHB CXCL8 IL10 IL18 LDLR H6PD PPARGC1A GHRL AGRP CYP1A1 PIK3CA PIK3CB PIK3CD PIK3CG
PLG ARTN ADIPOR1 MIR93 ACTB ALB APOA1 APOB KLK3 CASP3 EGF FOXO1 GNRHR ICAM1 IL1RN MC4R MMP9 MAPK3 PTH SLC2A1 HSD17B6 ADAMTS1 PDCD4 AKT1 STS
CAT F5 MTOR GATA6 GC GSK3B HSD17B1 LPA NGF PCOS1 ENPP1 PPARA STK11 CHST3 ADIPOR2 KISS1R ACACA ADA AGT AGTR2 APOE BGLAP BMP6 CCND2 CFTR
CNR1 CPA1 EGFR FAAH FBN1 FN1 GPT HLA-DRB1 HMGB1 HOXA10 HSD11B2 HSD17B2 IARS1 IFNG IGFBP1 INHA ITGAX KCNJ11 LCN2 SMAD2 SMAD3 NUCB2 PRKAA2 MAPK8 PTGS2
ROS1 CCL2 SOD2 STAT3 TP53 UCP2 VCAM1 PLA2G7 APLN SOCS3 KRR1 DKK1 SIRT1 HAMP ZNF410 EHMT1 PROK1 PCSK9 ENHO MIR155 MIR223 MIR27A MIR486-1 ZGLP1 ADM
ACAN AGER AGTR1 AKR1B1 AQP8 APRT AQP7 AQP9 RHOG ATF4 AVP BAAT BMPR2 CAPN5 RUNX2 CD44 CGA CGB3 COMT CCN2 CYP1B1 DBP DCN EDN1 ELANE
EPHX1 F3 FABP4 FABP1 FCGR1A FCGR1BP FGF2 FKBP4 GATA4 MSTN GH1 GPX1 GPX3 HHEX HIF1A HLA-A NR4A1 HP HSPA1A HSPB1 HTC2 IAPP IFI27 IL17A INHBA
INHBB INSL3 KRT16 LOX LPL SMAD7 MECP2 MEF2A MFAP1 KITLG MT-CO2 MTNR1A NR4A2 MUC1 NOS3 NOTCH1 NPPC NPR2 PAEP SERPINB2 PCNA PCSK1 PIK3R1 PKD1 PLAT
PLXNA2 PTPA PRKAA1 PRKAB1 PSMD9 PTX3 MOK RB1 REN S100A6 SET SFRP4 SGTA SPARC SPP1 SRD5A2 SREBF1 SUOX TAC3 TGFBR1 TLR4 TPD52 TPM2 VIM VIP
WNT2B ZNF217 SQSTM1 PAPSS2 MSC TBC1D4 RAD50 ZNRD2 PRDX4 DCTN6 GPR83 MMRN1 LPIN1 ANGPTL2 NOC2L RNU1-1 TOX3 IL22 TMED7 CDKAL1 FEM1A WNT3A CGB8 RBM45 TICAM2
MIR141 MIR145 MIR146A MIR200C MIR204 MIR21 MIR222 MIR320A MIR34A MIR323A MIR324 MIR33B MIR92B HOTAIR FCGR1CP TMED7-TICAM2 LINC01672 H3P23 ABCA1 ACTA1 ACVR1 ACVR2A ACVR2B ADRA2B TLE5
AFM AHSG ALDH1A3 ANXA5 APEX1 APOC1 FAS AREG BMAL1 ARSD SERPINC1 ATD BCL2A1 BDNF BHMT BLK BMP4 BMPR1A C3 CALCA CASP7 CASP9 CASR CBS CCK
FLVCR2 TNFRSF8 CD59 CD68 CD69 CDKN1A CDKN1B CDX2 CECR CHM CNP COPA MAP3K8 COX8A CPB2 CPT1A CPT2 CREBBP CSF3 CTF1 CTLA4 CTNNB1 CTRL CYBB CYC1
CYP3A7 CYP11B1 CYP51A1 DAPK1 DBH ECI1 DDIT3 DECR1 DHCR7 NQO1 DNMT1 DNMT3B DOCK1 DRD3 ATN1 EDN2 EGR3 EPHA7 EPHB2 EPO ERCC2 EREG F2 F13A1 FBLN1
FAT1 FGF13 FGG FOXO3 FLNA FMR1 FSHMD1A G6PC1 SLC37A4 GAPDH GATA1 GCK GCKR GGT1 GHR GIP GNAQ GNB3 GPR3 GSTM1 GSTT1 GTF2H1 GYS2 HAS1 HAS2
HAS3 HLA-DQA1 HMGB2 HMGCR HMOX1 HNF4A HRAS HSD17B4 HSPA1B HSPA4 HSPA5 HSPA9 HSPB2 HSP90AA1 DNAJB1 HTR2C TNC IDE IGFBP2 IGFBP4 IGFBP6 CCN1 IL1R1 IL2 IL2RA
IL7 IL11 CXCL10 IRF1 ISG20 ITGA2B ITGB3 ITGB5 ITK JAK2 JUN KNG1 LALBA LCT LGALS3 FADS1 LPP LRP5 LUM LYN NAA10 SMAD1 SMAD4 SMAD6 MAGEA11
MC3R MCM2 MCM7 MDM2 MAP3K4 MEP1A MELTF MIF MIP MMP1 MPG MPO MT1L MTR MUC5AC MUSK NBN NFIC NHS NNMT NOS2 NOTCH3 NPPB ROR1 P2RY2
PAFAH1B1 PRDX1 PAPPA PAX6 PDE8A PDGFRA PDK1 PDPK1 SERPINF1 PF4 PHB1 PIK3R2 PLAUR PNN PON2 PPARD PPP1R3A PPP5C PPT1 PRKAR2B MAPK1 MAPK7 PRLR PROC PYY
PTBP1 PTGDR RAB5B RAC1 RAPSN RASA1 RENBP RNF6 RNU1-4 ROCK1 RPL3 RPL36A RPS6KB1 RPS26 S100A1 S100A4 S100B TSPAN31 SCD SELENOP SFRP5 SLC5A3 SLC6A2 SLC18A2 SLC22A1
SLC22A3 SNAI1 SREBF2 SRF STC1 SULT1E1 TAC1 TACR3 TFAM TFAP2A THBS1 TIMP1 TIMP3 TIMP4 TLR2 TM4SF4 TNFAIP3 TNFRSF1B TOP1 TPM1 TPT1 CRISP2 BEST1 WFS1 WNT1
WNT5A WNT8B XK XRCC1 YWHAZ MKRN3 AIR LAP FZD3 NCOA4 FGF23 NCOA3 NRIP1 BCAR3 NR0B2 PEA15 TNFSF12 FADD TNFRSF10B CCN4 HDAC3 ARHGEF7 HSPB3 SELENBP1 ANGPTL1
CBFA2T2 SLC33A1 IL32 KL FADS2 ROCK2 GREB1 USP34 PCLAF BMS1 ELMO1 FGF19 INSL5 NR1H3 FEM1B NAMPT DHRS9 AKAP8 STUB1 CAP1 CIB1 SORBS1 POSTN IGF2BP2 KHDRBS3
KHDRBS1 POLD3 TCFL5 PRDX3 GLIPR1 INSL6 GABARAP NLRP1 ATF6 MCF2L2 TAB2 PPP1R13B DICER1 NUP62 SGK3 RAD54B APPL1 PRPF31 SERBP1 FBXO8 FGF21 GREM1 AGO2 HPGDS DESI1
SGSM3 TOR2A FLVCR1 PYCARD TAS2R13 INSIG2 DCTN4 IL23A GDE1 PTRH2 ARID4B STK26 ADA2 BCO1 PRKAG3 NANS WNT4 CCHCR1 PPP1R12C SLC47A1 MIOX ITLN1 DMAP1 MMP26 SLC2A4RG
SLC19A4P FEM1C CHPT1 ADAMTS9 ARID1B SEMA6A CFAP97 TRIB3 ZP4 PTBP2 LGR6 GAS5 FBRS ARHGAP9 GREM2 DSCC1 DHRS11 SVEP1 FLAD1 PNPLA3 MAP1LC3B ANGPTL6 MRO IMMP2L SPZ1
ATAD1 UCN2 FTMT SFXN1 SORCS1 C1QTNF3 SLC5A11 LEAP2 TADA1 CYP2R1 SPPL3 DRAM2 TMEM18 SLCO6A1 PPARGC1B OR2AG1 TMEM120B SERPINA12 SLC47A2 SLC35G1 SLC30A8 ADAMTS19 PRSS55 NEIL2 NEGR1
OR10A4 CTBP1-AS NANOS3 HSD17B13 HCG26 GSTK1 C1QTNF12 LIN28B MAP3K15 C1QL3 SUMO1P1 CIMT MIR106B MIR130A MIR130B MIR142 MIR181A2 MIR182 MIR186 MIR19B1 MIR200B MIR203A MIR224 MIR23A MIR23B
MIR25 MIR26B MIR28 MIR29A MIR29B1 MIR29B2 MIR30A MIR30C1 MIR30C2 MIR99A TNFSF12-TNFSF13 MIR151A MIR335 MIR451A MIR409 MIR491 MIR483 NCF1 MIR592 PWRN2 CD24 MIR3135B BANCR PGR-AS1 LOC102724560
LINC02605

UMLS: C0032460
